Organism: Pseudomonas aeruginosa PAO1
Source: Gene Ontology annotations
Aspect: molecular function
Evidence codes: IBA biological aspect of ancestor; IDA direct assay; IEA electronic annotation

Genes annotated directly (2):
- PA0530 (class III pyridoxal phosphate-dependent aminotransferase): enables, IBA
- aruC (acetylornithine aminotransferase): enables, IDA PMID:16593724; IEA; IBA

GO term: N2-acetyl-L-ornithine:2-oxoglutarate 5-transaminase activity
Catalysis of the reaction: N(2)-acetyl-L-ornithine + 2-oxoglutarate = N-acetyl-L-glutamate 5-semialdehyde + L-glutamate.
Identifier: GO:0003992
Synonyms: N2-acetyl-L-ornithine:2-oxoglutarate 5-aminotransferase activity; N2-acetylornithine 5-aminotransferase activity
Parent terms: is a transaminase activity
